Salivary Gland Neoplasms
Homo sapiens, miEAA, MNDR precursor

microRNAs (12):
- hsa-mir-1184-1
- hsa-mir-124-2
- hsa-mir-124-3
- hsa-mir-151a
- hsa-mir-1972-1
- hsa-mir-203a
- hsa-mir-371a
- hsa-mir-451a
- hsa-mir-486-1
- hsa-mir-509-1
- hsa-mir-663a
- hsa-mir-664a
